# ERGOT ALKALOIDS

Organism: Homo sapiens
Source: DGIdb

Targets (6):
- BDNF (brain derived neurotrophic factor): PharmGKB
- COMT (catechol-O-methyltransferase): PharmGKB
- DBH (dopamine beta-hydroxylase): PharmGKB
- DRD2 (dopamine receptor D2): PharmGKB
- HTR2A (5-hydroxytryptamine receptor 2A): PharmGKB
- OPRM1 (opioid receptor mu 1): PharmGKB
